Organism: Homo sapiens
Source: ChEA3 tissue library, upper GI
Content: genes co-expressed with the factor in samples of this tissue

Co-expressed genes (300):
HTN3, ASB3, MMS22L, KIN, EMX2, RP11-977G19.10, RMP64, ITK, ABRAXAS1, FANCD2, LAT2, SPTLC3, CFAP221, CCDC122, ZNF260, HTN1, C15orf40, BSN, SPATA6L, NOL3, ANKRD30B, ZNF480, MAP3K13, SLC1A6, AC007040.11,
TRIM38, CD28, CCDC169, LACTB, CIITA, HLA-DQA1, PDE6A, CFAP54, SLC52A1, RP11-458F8.3, TCTN1, SRARP, ZNF826P, ADGRD2, NECTIN4-AS1, RPS23P8, PDE10A, ARMH1, PET100, SLC25A45, PARP15, TIMM8BP2, TCAF2, TCAM1P, SLC25A48,
CNPY2, GTF2H5, TMEM212, FAM228B, LECT2, ZC3H11D, CLN3, UBE2D3P1, NAIF1, AC008686.1, ZNF414, RPS19P1, RP11-222O23.1, ZNF471, L2HGDH, MCOLN3, KCNAB3, MZT2B, GRAMD4P3, AP002962.1, AP1M1, C2orf92, RPL23AP48, TMEM45A, CTD-2521M24.4,
MRPS23, RPL37P15, ZNF793, SSX8P, XAF1, CBR4, CFAP69, ORC6, RPL38, OPHN1, HOMER1, AHDC1, PABPC1P12, FAM221A, METTL21A, RP11-436J20.1, CTD-2161E19.1, POLR3GL, ACAD10, AC091633.2, CIMIP2C, RP11-428J1.2, GPLD1, EPHA8, PCDHA4,
RPS11P7, WDPCP, RPSAP29, GBP4, MOGAT3, IGHVII-30-43, GNRHR2, SLC51A, ZNF440, CTC-457E21.4, CACNA1A, CEACAMP10, HNRNPKP3, RP3-357I16.1, TTC7B, CCP110, RP11-364M6.1, MYO15A, RP13-15M17.1, AL136097.1, SRGAP2B, EML6, C2CD3, EID3, FCRL5,
KLRD1, CYSLTR1, SEC14L6, PSPN, AC073333.1, SIRT5, LIN54, NACA4P, RP11-252C24.2, TBC1D8B, CHST12, GRAMD4P2, YIF1B, GOLGA8IP, RCC2P3, NPS, RFK, RP11-373E16.1, FTLP4, RILPL1, CEP41, FAM241A, ADAM32, SERPINB9, RP11-288D15.1,
SLCO1A2, ARHGAP11B, STEAP2, MRO, RP11-864N7.2, RP11-91J3.1, ZNF713, TRAPPC2, Z97634.3, RBM28, MRPL2, ZNF157, RP11-580J4.1, MIPOL1, SDS, TRIM51FP, DASS-23B5.1, AP4S1, RP11-38O23.4, BBS5, CLUHP8, CTB-31N19.2, PRAMEF30P, PRRG3, MYOM2,
RPL37P23, TSSC2, RP4-724P12.2, ZMAT5, AC005255.6, SLC35E3, FADS6, CCR4, EPPIN, ERVW-1, SLC16A2, TNFRSF13C, RP11-355B11.1, MMAB, CLK3, PGBD4, PDE6D, NAAA, MCF2L2, KPNA5, LMOD3, HNRNPA1P40, NAALADL2, MYLK3, RP1-274L7.4,
ASTN2, NEDD4, GK5, ZNF239, FGF5, SHISA9, MRPL42, ASB4, ACSBG2, MRNIP, FLT3LG, GPR62, PLK4, RHD, CFAP251, IGLJCOR18, LIPG, RPL30, FSIP2, CPT1C, RPS16, ZNF850, USHBP1, DACT3, CKLF-CMTM1,
TMEM18, KB-1980E6.2, SFI1, PUS7L, COX6B2, TIMM8A, TRAPPC3L, REL, RABGEF1, MRPS15P1, SAG, ABI2, TTC21A, RP11-24B13.2, RP11-696N14.3, ORC4, OR4C50P, RP3-428A13.1, FTO, CEP250, RPLP0P2, ZNF286B, ODF2L, NOPCHAP1, AF111168.1,
DBP, CYP46A1, DUX4L33, KYNU, SLC10A5, RP11-274M17.1, RP11-359M6.2, CNIH3, RBM20, FBXL18, CTD-2267D19.7, UBXN2A, LRRC69, RP11-749H20.3, RPL12P38, RP11-17M15.2, SPP2, CRIPTO3, RPSAP73, SH3GL1P3, CT45A8, DDHD1, MTRFR, PDPN, RP11-477G18.2,
RPSAP71, CLN5, PRR30, RPL26P30, CACNG8, ZNF37BP, RPS6KA5, INTU, CNR2, WFIKKN1, ACP7, AL513523.1, AL513523.2, SLC25A16, ZAN, CEP43, USP32P1, ZNF224, RP11-589M4.4, APOBEC3D, ZNF37A, FBXO15, ADAT2, DAPK2, TUBGCP2

Transcription factor: TFAP4 (transcription factor AP-4)
